Organism: Mus musculus
Source: miEAA, NPInter precursor

microRNAs (2):
mmu-mir-421 mmu-mir-302a

microRNA set: NONMMUG015850
